Gene set: Plexiform Leiomyoma
Species: Homo sapiens
Database: Harmonizome dataset DisGeNET Gene-Disease Associations
Link: https://www.disgenet.org/browser/0/1/0/C2242776
Set type: disease
Association: gene-disease associations curated from genetic association studies
Measurement: genetic association by data aggregation from genome-wide association and other genetic association studies

Genes (39):
SCFD2, WNT4, NLGN2, GREB1, LNX1, MCM8, TP53, SULT1B1, SIRT3, BABAM2, ACTRT3, RIC8A, SLC66A3, SLC7A3, CDC42, TNRC6B, MRTFA, CSMD1, PDLIM5, HK3, TNFSF13, ITPR1, KANK1, STN1, NIPAL1,
DNM3, COG6, POGLUT3, BET1L, C11orf65, PTPRR, ZNF346, SLAIN2, TNFSF12-TNFSF13, SYNE1, NEK10, FOXO1, DNAH2, ATM
